Organism: Homo sapiens
Source: Harmonizome dataset Pathway Commons Protein-Protein Interactions
Set type: interacting protein
Association: protein-protein associations from low-throughput or high-throughput protein-protein interaction data
Measurement: association by data aggregation

Genes (28):
APP, BLM, CCNB1, CCNB2, CDK1, CENPT, CENPW, ESPL1, FAAP100, FAAP20, FAAP24, FANCA, FANCB, FANCC, FANCE, FANCF, FANCG, FANCL, FANCM, HES1, NRF1, RMI1, RMI2, STAG2, STRA13,
TOP3A, UBC, UBE2T

Set: APITD1
apoptosis-inducing, TAF9-like domain 1. This gene was identified in the neuroblastoma tumor suppressor candidate region on chromosome 1p36. It contains a TFIID-31 domain, similar to that found in TATA box-binding protein-associated factor, TAF(II)31, which is required for p53-mediated transcription activation. This gene was expressed at very low levels in neuroblastoma tumors, and was shown to reduce cell growth in neuroblastoma cells, suggesting that it may have a role in a cell death pathway. The protein is a component of multiple complexes, including the Fanconi anemia (FA) core complex, the APITD1/CENPS complex, and the CENPA-CAD (nucleosome distal) complex. Known functions include an involvement with chromatin associations of the FA core complex, and a role in the stable assembly of the outer kinetochore. Alternative splicing of this gene results in multiple transcript variants. Naturally occurring read-through transcripts also exist between this gene and the downstream cortistatin (CORT) gene, as represented in GeneID:100526739. An APITD1-related pseudogene has been identified on chromosome 7. [provided by RefSeq, Nov 2010] (NCBI Entrez Gene Database, 378708)
Link: http://www.ncbi.nlm.nih.gov/gene/378708
